Organism: Homo sapiens
Source: Rat Genome Database disease ontology annotations
Evidence codes: IAGP association of genotype and phenotype; ISO sequence orthology; ISS sequence or structural similarity

Genes annotated directly (3):
- LZTFL1 (leucine zipper transcription factor like 1): IAGP from ClinVar; IAGP from OMIM; IAGP from ClinVar PMID:17576681; 4 more
- STX3 (syntaxin 3): ISO PMID:26216965
- STXBP1 (syntaxin binding protein 1): ISO PMID:26216965

Disease: Bardet-Biedl syndrome 17
A Bardet-Biedl syndrome that has material basis in homozygous or compound heterozygous mutation in the LZTFL1 gene on chromosome 3p21.
Identifier: DOID:0110139
Synonyms: BBS17; LZTFL1-RELATED CONDITION
Parent terms: is a Bardet-Biedl syndrome
